Gene list: 23132/87
Species: Homo sapiens
Database: Enrichr library DepMap WG CRISPR Screens Sanger CellLines 2019
Set type: genes whose CRISPR knockout reduces the fitness of a cancer cell line
Resource: https://depmap.org/

Genes (373):
ACACA, ACIN1, ACSL3, AGR2, AHCY, ALG10B, AMD1, ANKRD17, ANKRD49, AP3S1, APIP, APOBEC4, ARMC10, ASH2L, ATP5MGL, ATP5PB, ATP5PD, ATP5PO, AZGP1, BARD1, BNIP3, BOLA3, BRAP, BRAT1, BRD2,
BTBD7, BTF3L4, BUD13, BZW1, C12orf75, C19orf53, C9orf78, CAD, CCDC86, CCNYL1, CD3D, CDCA5, CDK12, CEP85, CFAP20, CHCHD3, CHKA, CHMP5, CIAO2A, CIRSR, CIT, CLASRP, CLK2, CMC1, CNOT1,
CNOT4, CNOT9, COG3, COIL, COPRS, COPS3, COQ4, COX19, COX20, COX7C, COXFA4, CPOX, CRIPT, CRLS1, CRTC2, CSTF1, CTPS1, CWF19L1, CWF19L2, CYCS, DAP, DCLRE1B, DDX51, DHX35, DNAJA1,
DNAJC11, DNAJC19, DNM1L, DPY19L4, DPY30, DROSHA, DTWD1, DYNLL1, EAPP, EBPL, EEF1G, EFR3A, EIF2B1, EIF4E2, EIF4G1, EIF4G2, ELOVL4, ERCC6-PGBD3, ESCO2, EXOC1, EXOC4, FAAP24, FAM204A, FAM25A, FAM50A,
FAM91A1, FAR2, FDPS, FECH, FEN1, FKBPL, FOXA1, FPGS, GART, GEMIN2, GLE1, GML, GMNN, GNB1L, GOT2, GPATCH1, GRAP, GTF3C3, GTF3C4, GTF3C5, H2AC25, H2AZ1, HBS1L, HDAC1, HEPN1,
HMGN1, HNF1A, HNRNPM, HUS1, IDI1, IER3IP1, IGLON5, IMMT, IMPDH2, ING3, INO80B, INTS10, INTS12, INTS13, IQCB1, ISCA1, ISCA2, ISY1-RAB43, ITGA1, ITPK1, KDM2A, KEAP1, KIAA1143, KIF14, KLF16,
KLF5, KRAS, KRT8, KRTAP12-4, KRTAP19-6, KRTAP5-3, LCE2B, LIAS, LYRM2, MAD2L1BP, MAGED4B, MAGOHB, MAP1LC3B, MAP2K5, MAPRE1, MARCHF5, MCCD1, MCL1, MCMBP, MCTS1, METTL15, MIB1, MIMS1, MIS18BP1, MIX23,
MMS19, MPHOSPH6, MPHOSPH8, MPPE1, MRPL23, MRPL3, MRPL37, MRPL41, MRPL45, MRPL48, MRPL50, MRPL58, MRPS22, MRPS25, MRPS28, MRPS33, MRPS5, MSL1, MT1B, MTPAP, MTRF1L, MYH9, MYL12A, NAA38, NAE1,
NAMPT, NCOA6, NDUFA5, NDUFB1, NDUFB10, NDUFB7, NDUFC2, NHLRC2, NMNAT1, NMT1, NOC4L, NOLC1, NOP53, NOTCH2NLA, NSMCE3, OGDH, OLA1, ORC3, ORC5, OSBP, PAK2, PARL, PCMTD2, PDCL2, PDE12,
PELO, PFDN1, PGK1, PIGY, PIK3C3, PIK3CA, PIK3CB, PIK3R4, PLA2G10, PNISR, POLQ, POLR1G, POLR2M, POM121, POT1, POU5F1, PPIE, PPIL1, PPP1CA, PPP1R15B, PPP2R2A, PPP4R3A, PRAC1, PRCC, PRKRIP1,
PRP4K, PRPF39, PTMA, PTMS, RAB10, RAB28, RAD9A, RALBP1, RAP1B, RBL1, RBM10, RBM18, RBM28, RBM48, RCN1, RCOR1, RFK, RGS13, RMI1, RNASEK, RPL10, RPL22L1, RPL26L1, RPN1, RPRD1A,
RPS6KB1, RSPH9, RTTN, SAFB, SASS6, SCG5, SCGB1C1, SDHD, SEC61B, SEC63, SIGLEC7, SLC19A2, SLC25A38, SLC25A5, SLC4A7, SLC7A1, SLIRP, SMS, SNAP23, SNRPC, SOFU1, SPANXA2, SPANXN2, SRP14, SRPRB,
SRSF6, STEEP1, STIL, STX4, STXBP3, SUCLA2, SUGT1, SVBP, TAF2, TAS2R10, TAX1BP3, TCEAL7, TCF7L2, TFAM, TFDP1, TIMM23, TIMMDC1, TIPARP, TLK2, TMC2, TMEM258, TOMM20, TPRKB, TRA2B, TRAPPC13,
TRIM48, TRIM49, TRNAU1AP, TRPM7, TSEN34, TTC19, TTC4, TTF1, TWF1, TXNDC9, TXNRD1, TYMS, UBA3, UBA5, UBE2K, UBE2S, UFC1, UQCR10, UQCRH, UROD, UROS, USP1, USP7, VPS13D, VPS16,
VPS72, VTI1B, WAC, WARS2, WBP1, WDR46, WDR55, WRN, XRCC2, XRCC3, YAP1, YWHAE, YWHAZ, YY1, ZMAT5, ZNF212, ZNF285, ZNF431, ZNF574, ZNF705D, ZNF98, ZNHIT6, ZRSR2
